GO term: fatty acid metabolic process
Species: Nakaseomyces glabratus CBS 138
Database: Gene Ontology annotations
Description: The chemical reactions and pathways involving fatty acids, aliphatic monocarboxylic acids liberated from naturally occurring fats and oils by hydrolysis.
Identifier: GO:0006631
Synonyms: fatty acid metabolism
Parent terms: is a lipid metabolic process; is a monocarboxylic acid metabolic process
Child terms with annotated genes: long-chain fatty acid metabolic process (1); fatty acid biosynthetic process (8); fatty acid catabolic process (3); lipoate metabolic process (1); fatty acid oxidation (3); short-chain fatty acid metabolic process (1)
Aspect: biological process
Evidence codes: IEA electronic annotation; ISO sequence orthology

Genes annotated directly (8):
- CAGL0A03740g: acts upstream of or within, IEA
- PEX1 (AAA family ATPase peroxin 1): acts upstream of or within, ISO PMID:16978390
- PEX11 (Pex11p): acts upstream of or within, ISO PMID:16978390
- PEX13 (peroxin PEX13): acts upstream of or within, ISO PMID:16978390
- PEX2 (ubiquitin-protein ligase peroxin 2): acts upstream of or within, ISO PMID:16978390
- PEX3 (Pex3p): acts upstream of or within, ISO PMID:16978390
- PEX6 (AAA family ATPase peroxin 6): acts upstream of or within, ISO PMID:16978390
- PEX7 (Pex7p): acts upstream of or within, ISO PMID:16978390

Further genes annotated to more specific terms (10):
ACP1, CAGL0D00528g, CAGL0E06138g, CAGL0I10923g, CAGL0J02970g, CAGL0J04664g, CAGL0J10868g, CAGL0L09108g, CAGL0L10780g, PEX5
